Gene class: Blood expression cluster 40: Monocytes - Innate immune response
Species: Homo sapiens
Database: Human Protein Atlas

Genes (228):
ABCC3 ABHD11 ACOT9 ACRBP ACTR3 ADAP2 AFMID AGO1 AMY2B AP2A1 APH1B APOBEC3A ASAH1 ATG3 ATG9A ATP6V1C1 AVPR2 AZIN1 BATF3 BORCS8 BTBD3 C1orf53 C1QA C1QB C1QC
C2 C2CD5 C3 C9orf72 CA2 CABP4 CALHM6 CALML4 CAPZA1 CARD9 CCNE1 CCT5 CD300C CD300E CD300H CDC42EP4 CDH13 CDKN1A CDKN1C CDKN2B CEBPA CHN2 CLEC4F CLIP2 CNPPD1
CORO1B COX15 CRYBB1 CSF1R CSTB CTSL CXCL10 CXCL16 CYSRT1 DAPK3 DEFA1B DENND2B DHX58 DOCK2 DRAM1 EGR2 EIF4G2 ENG ENSG00000249141 ENSG00000289692 EPB41L3 ERICH1 ERP44 EWSR1 FAM110B
FBXO30 FILIP1L FLII FLVCR2 FZD1 GLA GLYR1 GMEB1 GNS GORASP1 GPBAR1 GPNMB GPR20 GPT GUCA2B HBEGF HK1 HMOX1 IFIH1 IL10 INPP5D INSIG1 IRAK3 JDP2 KCNMA1
KCTD11 KLF1 KLF11 KNDC1 KNSTRN L1TD1 LILRA5 LILRB1 LIPA LIPN LOXL3 LPL LYPD5 MAFB MAP3K1 MARCKS MARCO MBD2 MERTK MLX MOB1A MRPL44 MS4A14 MS4A7 MSLN
MSR1 MTMR11 MTSS1 MYOF NAAA NHSL1 NID1 NLN NR4A1 OCRL OLFML2B P2RY12 P4HA1 PAPSS2 PAQR4 PCDH12 PDCD6IP PENK PGA5 PIGZ PIK3AP1 PIK3CG PKD2L1 PLA2G4C PLAGL2
PLCXD1 POFUT1 POU2F2 PPARGC1B PPP1CB PRR16 PTGIR PTX4 RAB10 RAB14 RAB39A RASL11A RBBP8 REEP5 RIOK3 RNF144B RP2 RRAS RYR1 SASH1 SAT1 SCIMP SESTD1 SEZ6L SFTPB
SFTPD SH2D3C SH3RF1 SIDT2 SKIL SLC11A1 SLC24A4 SLC25A43 SLC31A1 SLC35F6 SLC37A2 SLC5A10 SLC6A12 SLC7A7 SNX10 SNX27 SPIC SRGAP2B ST3GAL5 STAT2 STON2 STX12 SYNGR2 SZRD1 TAGLN
TBC1D16 TBC1D22A TCN2 TGOLN2 THAP10 TICAM2 TJP2 TM9SF4 TMEM131L TMEM255B TMEM37 TPPP3 TSKS TTYH3 UTRN VDR VENTX VTI1A WARS1 WASF2 WBP1L WSB1 XYLT1 YPEL2 YWHAZ
ZDHHC1 ZG16B ZNF703
